# NCOR2 (nuclear receptor corepressor 2)

Organism: Homo sapiens
Source: TransmiR v3, ChIP-seq

Level 1: binding at a predicted promoter (57):
hsa-mir-197, hsa-mir-3652, hsa-mir-30b, hsa-mir-4526, hsa-mir-3680-1, hsa-mir-579, hsa-mir-3648-2, hsa-mir-1976, hsa-mir-5571, hsa-mir-4632, hsa-mir-29c, hsa-mir-6516, hsa-mir-3142, hsa-mir-1271, hsa-mir-10392, hsa-mir-5696, hsa-mir-200c, hsa-mir-4669, hsa-mir-548aw, hsa-mir-4496, hsa-mir-146a, hsa-mir-548h-2, hsa-mir-6774, hsa-mir-4507, hsa-mir-4746,
hsa-mir-7846, hsa-mir-2861, hsa-mir-5190, hsa-mir-612, hsa-mir-4256, hsa-mir-6724-1, hsa-mir-4690, hsa-mir-10401, hsa-mir-5010, hsa-mir-151a, hsa-mir-22, hsa-mir-12136, hsa-mir-10396a, hsa-mir-6724-3, hsa-mir-3648-1, hsa-mir-4537, hsa-mir-3183, hsa-mir-29b-2, hsa-mir-30d, hsa-mir-4657, hsa-mir-3960, hsa-mir-4513, hsa-mir-1296, hsa-mir-6513, hsa-mir-3150b,
hsa-mir-4452, hsa-mir-548at, hsa-mir-4538, hsa-mir-7109, hsa-mir-5196, hsa-mir-4539, hsa-mir-141

Level 2: binding at a promoter supported by high-throughput data (13):
- hsa-mir-1255b-2
- hsa-mir-3130-2
- hsa-mir-32
- hsa-mir-4448
- hsa-mir-4485
- hsa-mir-4506
- hsa-mir-4642
- hsa-mir-4655
- hsa-mir-4802
- hsa-mir-6797
- hsa-mir-6847
- hsa-mir-7111
- hsa-mir-933
